Organism: Mus musculus
Source: Alliance of Genome Resources disease annotations
Evidence codes: IEA electronic annotation

Associated genes (2):
- Pfn1 (profilin 1): implicated via orthology, IEA based on PFN1 (Hsa)
- Pfn4 (profilin family, member 4): implicated via orthology, IEA based on PFY1 (Sce)

Disease: amyotrophic lateral sclerosis type 18
An amyotrophic lateral sclerosis that has material basis in mutation in the PFN1 gene on chromosome 17.
Identifier: DOID:0060209
Synonyms: ALS18; amyotrophic lateral sclerosis 18; PFN1-RELATED CONDITION
Parent terms: is a amyotrophic lateral sclerosis
